Organism: Homo sapiens
Source: Gene Ontology annotations
Aspect: biological process
Evidence codes: IEA electronic annotation; IMP mutant phenotype; ISS sequence or structural similarity; TAS traceable author statement

Genes annotated directly (8):
- SFRP5 (secreted frizzled related protein 5): involved in, IMP PMID:18981481; IEA
- NPR2 (natriuretic peptide receptor 2): involved in, IEA
- PERCC1 (proline and glutamate rich with coiled coil 1): involved in, ISS; IEA
- EPHB3 (EPH receptor B3): involved in, ISS; IEA
- AGR2 (anterior gradient 2, protein disulphide isomerase family member): involved in, ISS; IEA
- GLI1 (GLI family zinc finger 1): involved in, TAS PMID:11001584
- STRA6 (signaling receptor and transporter of retinol STRA6): involved in, IMP PMID:17273977
- BBS7 (Bardet-Biedl syndrome 7): involved in, ISS

Further genes annotated to more specific terms (16):
DACT1 FGFR2 FOXF1 GATA4 GLI2 HOXA13 HOXD13 ID2 NIPBL PDGFRA RBPMS2 SIX2 SOX11 SOX17 TCF21 WNT11

GO term: digestive tract morphogenesis
The process in which the anatomical structures of the digestive tract are generated and organized. The digestive tract is the anatomical structure through which food passes and is processed.
Identifier: GO:0048546
Synonyms: alimentary canal morphogenesis; digestive tube morphogenesis; gastrointestinal tract morphogenesis
Parent terms: is a tube morphogenesis; part of digestive tract development
Child terms with annotated genes: foregut morphogenesis (2); hindgut morphogenesis (4); cloaca development (1); embryonic digestive tract morphogenesis (9); ectodermal digestive tract morphogenesis (1); endodermal digestive tract morphogenesis (2)
